Organism: Homo sapiens
Source: HumanCyc, ConsensusPathDB

Genes (4):
MAOB, ALDH3A2, DDC, AKR1A1

Pathway: tryptophan degradation X (mammalian, via tryptamine)
